# pachymeningitis

Organism: Homo sapiens
Source: Harmonizome dataset GeneRIF Biological Term Annotations
Set type: biological term
Association: gene-biological term associations from literature-supported statements describing functions of genes
Measurement: association by literature curation

Meningitis is a nervous system infection characterized as an inflammation of the pia-arachnoid meninges. It can be caused by growth of bacteria, fungi, or parasites within the subarachnoid space or by the growth of bacteria or viruses within the meningeal or ependymal cells. Meningitis is a diffuse infection caused by a variety of different agents.. Inflammation of the coverings of the brain and/or spinal cord, which consist of the PIA MATER; ARACHNOID; and DURA MATER. Infections (viral, bacterial, and fungal) are the most common causes of this condition, but subarachnoid hemorrhage (HEMORRHAGES, SUBARACHNOID), chemical irritation (chemical MENINGITIS), granulomatous conditions, neoplastic conditions (CARCINOMATOUS MENINGITIS), and other inflammatory conditions may produce this syndrome. (From Joynt, Clinical Neurology, 1994, Ch24, p6)|A disorder characterized by acute inflammation of the meninges of the brain and/or spinal cord.|Meningitis is a nervous system infectious disease characterized as an inflammation of the pia-arachnoid meninges. It can be caused by growth of bacteria, fungi, or parasites within the subarachnoid space or by the growth of bacteria or viruses within the meningeal or ependymal cells. Meningitis is a diffuse infection caused by a variety of different agents. (Experimental Factor Ontology, EFO_0000584)

Genes (2):
PRTN3, MPO
